Organism: Gallus gallus
Source: Gene Ontology annotations
Aspect: biological process
Evidence codes: IEA electronic annotation

Genes annotated directly (1):
- TRAF3IP1 (ubiquitin specific peptidase 40): involved in, IEA

Further genes annotated to more specific terms (14):
- VANGL2 (VANGL planar cell polarity protein 2)
- CDC42 (cell division cycle 42)
- OPHN1 (oligophrenin 1)
- MSN (moesin)
- SH3BP1 (SH3 domain binding protein 1)
- SCRIB (scribble planar cell polarity protein)
- MYO9A (myosin IXA)
- A0A8V0XTP1
- RAB10 (RAB10, member RAS oncogene family)
- LOC414835 (cHz-cadherin)
- INTU (inturned planar cell polarity protein)
- ZDHHC7 (zinc finger DHHC-type containing 7)
- SLC9A3R1 (SLC9A3 regulator 1)
- PAFAH1B1 (platelet activating factor acetylhydrolase 1b regulatory subunit 1)

GO term: morphogenesis of a polarized epithelium
The morphogenetic process in which the anatomical structures of a polarized epithelium are generated and organized. A polarized epithelium is an epithelium where the epithelial sheet is oriented with respect to the planar axis.
Identifier: GO:0001738
Synonyms: epithelial polarization
Parent terms: is a morphogenesis of an epithelium
Child terms with annotated genes: establishment of planar polarity (5); polarized epithelial cell differentiation (9)
